Set: TG(16:1(9Z)/22:5(7Z,10Z,13Z,16Z,19Z)/22:2(13Z,16Z))
Species: Homo sapiens
Database: Harmonizome dataset HMDB Metabolites of Enzymes
Link: http://www.hmdb.ca/metabolites/HMDB49019
Set type: metabolite
Association: protein-metabolite associations by manual literature curation
Measurement: association by literature curation

Genes (34):
- MOGAT2 (monoacylglycerol O-acyltransferase 2)
- MGLL (monoglyceride lipase)
- DGAT2 (diacylglycerol O-acyltransferase 2)
- CETP (cholesteryl ester transfer protein)
- PNLIPRP2 (pancreatic lipase related protein 2 (gene/pseudogene))
- MTTP (microsomal triglyceride transfer protein)
- CPT2 (carnitine palmitoyltransferase 2)
- LIPG (lipase G, endothelial type)
- LIPE (lipase E, hormone sensitive type)
- PNLIP (pancreatic lipase)
- CPT1B (carnitine palmitoyltransferase 1B)
- PNLIPRP1 (pancreatic lipase related protein 1)
- PLB1 (phospholipase B1)
- APOC3 (apolipoprotein C3)
- LIPA (lipase A, lysosomal acid type)
- CD36 (CD36 molecule (CD36 blood group))
- DGAT1 (diacylglycerol O-acyltransferase 1)
- LIPC (lipase C, hepatic type)
- CPT1A (carnitine palmitoyltransferase 1A)
- SLC27A1 (solute carrier family 27 member 1)
- PNPLA3 (patatin like domain 3, 1-acylglycerol-3-phosphate O-acyltransferase)
- APOA4 (apolipoprotein A4)
- APOE (apolipoprotein E)
- LIPF (lipase F, gastric type)
- P4HB (prolyl 4-hydroxylase subunit beta)
- MOGAT3 (monoacylglycerol O-acyltransferase 3)
- APOA1 (apolipoprotein A1)
- CEL (carboxyl ester lipase)
- LPL (lipoprotein lipase)
- APOA5 (apolipoprotein A5)
- CES1 (carboxylesterase 1)
- MOGAT1 (monoacylglycerol O-acyltransferase 1)
- PNPLA4 (patatin like domain 4, phospholipase and triacylglycerol lipase)
- APOB (apolipoprotein B)
